Set: Paroxetine
Species: Homo sapiens
Database: Harmonizome dataset HMDB Metabolites of Enzymes
Description: A benzodioxole that consists of piperidine bearing 1,3-benzodioxol-5-yloxy)methyl and 4-fluorophenyl substituents at positions 3 and 4 respectively; the (3S,4R)-diastereomer. Highly potent and selective 5-HT uptake inhibitor that binds with high affinity to the serotonin transporter (Ki = 0.05 nM). Ki values are 1.1, 350 and 1100 nM for inhibition of [3H]-5-HT, [3H]-l-NA and [3H]-DA uptake respectively. Displays minimal affinity for alpha1-, alpha2- or beta-adrenoceptors, 5-HT2A, 5-HT1A, D2 or H1 receptors at concentrations below 1000 nM, however displays weak affinity for muscarinic ACh receptors (Ki = 42 nM). Antidepressant and anxiolytic in vivo. (Chemical Entities of Biological Interest Ontology, CHEBI_7936)
Link: http://www.hmdb.ca/metabolites/HMDB14853
Set type: metabolite
Association: protein-metabolite associations by manual literature curation
Measurement: association by literature curation

Genes (13):
CHRM1, ABCB1, SLC6A4, CYP2D6, CYP2C9, CHRM4, CYP2C8, SLC6A2, CHRM3, CHRM5, CHRM2, HTR2A, CYP2B6
